Organism: Bos taurus
Source: Gene Ontology annotations
Aspect: molecular function
Evidence codes: IBA biological aspect of ancestor; IEA electronic annotation; ISS sequence or structural similarity

Genes annotated directly (2):
- ACYP2: enables, IEA; ISS; IBA
- ACYP1: enables, IEA; IBA

GO term: acylphosphatase activity
Catalysis of the reaction: an acyl phosphate + H2O = a carboxylate + phosphate.
Identifier: GO:0003998
Parent terms: is a pyrophosphatase activity
